POU domain binding
Xenopus laevis, Gene Ontology annotations

Binding to a POU domain of a protein. The POU domain is a bipartite DNA binding domain composed of two subunits separated by a non-conserved region of 15-55 amino acids; it is found in several eukaryotic transcription factors.

Identifier: GO:0070974
Parent terms: is a protein domain specific binding
Aspect: molecular function
Evidence codes: IEA electronic annotation

Genes annotated directly (3):
- nfkbiz.S (NFKB inhibitor zeta S homeolog): enables, IEA
- pou2af2.L (POU class 2 homeobox associating factor 2 L homeolog): enables, IEA
- pou2af2.S (POU class 2 homeobox associating factor 2 S homeolog): enables, IEA
